megacystis-microcolon-intestinal hypoperistalsis syndrome
Homo sapiens, DISEASES (Jensen lab), knowledge channel; confidence from 1 to 5

A syndrome that is characterized by marked dilatation of the bladder and microcolon and decreased intestinal peristalsis.

Identifier: DOID:0060610
Synonyms: Berdon syndrome; idiopathic intestinal pseudoobstruction; infantile visceral myopathy; megacystis-microcolon-intestinal hypoperistalsis syndrome, MMIH; megaduodenum and/or megacystis; MMIH
Parent terms: is a intestinal pseudo-obstruction; is a syndrome; is a Familial Visceral Myopathy; is a Multiple Abnormalities

Genes annotated directly: confidence 5, MedlinePlus (4):
- MYH11 (myosin heavy chain 11)
- MYLK (myosin light chain kinase)
- ACTG2 (actin gamma 2, smooth muscle)
- LMOD1 (leiomodin 1)
